KCNH4 (Homo sapiens): relations recorded in MSigDB transcription factor motif sets

KCNH4 has its expression controlled by ARNT; MAX; MAZ; MYC; REST; SP1; ZBTB14.